Gene list: Hypoparathyroidism
Species: Homo sapiens
Database: Enrichr library GeDiPNet 2023
Set type: genes associated with a disease
Resource: http://gedipnet.bicnirrh.res.in/

Genes (41):
- ABCC6 (ATP binding cassette subfamily C member 6)
- AIRE (autoimmune regulator)
- ARVCF (ARVCF delta catenin family member)
- ATP7B (ATPase copper transporting beta)
- CASR (calcium sensing receptor)
- COL4A5 (collagen type IV alpha 5 chain)
- COMT (catechol-O-methyltransferase)
- FAM111A (FAM111 trypsin like peptidase A)
- GATA3 (GATA binding protein 3)
- GCM2 (GCM transcription factor 2)
- GP1BB (glycoprotein Ib platelet subunit beta)
- HADHA (hydroxyacyl-CoA dehydrogenase trifunctional multienzyme complex subunit alpha)
- HADHB (hydroxyacyl-CoA dehydrogenase trifunctional multienzyme complex subunit beta)
- HBB (hemoglobin subunit beta)
- HIRA (histone cell cycle regulator)
- IRX5 (iroquois homeobox 5)
- JMJD1C (jumonji domain containing 1C)
- LIG4 (DNA ligase 4)
- MT-CO1 (mitochondrially encoded cytochrome c oxidase I)
- MT-CO2 (mitochondrially encoded cytochrome c oxidase II)
- MT-CO3 (mitochondrially encoded cytochrome c oxidase III)
- MT-ND1 (mitochondrially encoded NADH dehydrogenase 1)
- MT-ND4 (mitochondrially encoded NADH dehydrogenase 4)
- MT-ND5 (mitochondrially encoded NADH dehydrogenase 5)
- MT-ND6 (mitochondrially encoded NADH dehydrogenase 6)
- MT-TF (mitochondrially encoded tRNA phenylalanine)
- MT-TH (mitochondrially encoded tRNA histidine)
- MT-TL1 (mitochondrially encoded tRNA leucine 1 (UUA/G))
- MT-TQ (mitochondrially encoded tRNA glutamine)
- MT-TS1 (mitochondrially encoded tRNA serine 1 (UCN))
- MT-TS2 (mitochondrially encoded tRNA serine 2 (AGU/C))
- MT-TW (mitochondrially encoded tRNA tryptophan)
- NKX2-1 (NK2 homeobox 1)
- NSUN2 (NOP2/Sun RNA methyltransferase 2)
- PTH (parathyroid hormone)
- PTH1R (parathyroid hormone 1 receptor)
- RREB1 (ras responsive element binding protein 1)
- SEC24C (SEC24 homolog C, COPII component)
- TBX1 (T-box transcription factor 1)
- TBX2 (T-box transcription factor 2)
- UFD1 (ubiquitin recognition factor in ER associated degradation 1)
